Organism: Homo sapiens
Source: Harmonizome dataset PFOCR Pathway Figure Associations 2024
Set type: pathway
Association: protein-pathway associations extracted from figures in published literature
Measurement: association by literature curation

Genes (13):
FOXO1, IKBKB, IL6, MAPK1, MAPK9, NRAS, PDPK1, PIK3R1, PPARA, PPARGC1A, PRKCE, PTEN, STAT3

Gene list: PMC11015925__F4
Circulating Levels of HOTAIR- lncRNA Are Associated with Disease Progression and Clinical Parameters in Type 2 Diabetes Patients (Pathway Figure Optical Character Recognition, )
Study: PMC11015925
Link: https://pfocr.wikipathways.org/figures/PMC11015925__F4.html
